neurodegeneration with brain iron accumulation 2B
Mus musculus, Alliance of Genome Resources disease annotations

A neurodegeneration with brain iron accumulation that has material basis in autosomal recessive inheritance of mutation in the PLA2G6 gene on chromosome 22q13.1.

Identifier: DOID:0110736
Synonyms: atypical neuroaxonal dystrophy; NBIA2B; Neurodegeneration With Brain Iron Accumulation, PLA2G6-Related
Parent terms: is a autosomal recessive disease; is a neurodegeneration with brain iron accumulation
Evidence codes: IEA electronic annotation

Associated genes (1):
- Pla2g6 (phospholipase A2, group VI): implicated via orthology, IEA based on PLA2G6 (Hsa)
